Organism: Bos taurus
Source: Gene Ontology annotations
Aspect: biological process
Evidence codes: IEA electronic annotation; ISS sequence or structural similarity

Genes annotated directly (1):
- RIPK2 (receptor interacting serine/threonine kinase 2): involved in, ISS; IEA

Genes annotated directly: involved in, IEA (4):
CUL3 KCTD10 NOD2 PTPN22

GO term: positive regulation of protein K63-linked ubiquitination
Any process that activates or increases the frequency, rate or extent of protein K63-linked ubiquitination.
Identifier: GO:1902523
Synonyms: positive regulation of protein K63-linked polyubiquitination; up regulation of protein K63-linked polyubiquitination; up regulation of protein K63-linked ubiquitination; up-regulation of protein K63-linked polyubiquitination; up-regulation of protein K63-linked ubiquitination; upregulation of protein K63-linked polyubiquitination
Parent terms: is a regulation of protein K63-linked ubiquitination; is a positive regulation of protein polyubiquitination
Regulates: positively regulates protein K63-linked ubiquitination
